Organism: Rattus norvegicus
Source: PTMsigDB
Category: kinase substrate sites curated by PhosphoSitePlus

Substrates and sites (37):
- App (amyloid beta precursor protein): T729
- Asic1 (acid sensing ion channel subunit 1): S477; S476
- Cacna1c (calcium voltage-gated channel subunit alpha1 C): T1603
- Cacnb2 (calcium voltage-gated channel auxiliary subunit beta 2): T549
- Camk2a (calcium/calmodulin-dependent protein kinase II alpha): T286; S314; T253; T305; T306; S279
- Camk2b (calcium/calmodulin-dependent protein kinase II beta): T287; T254; S315
- Camk4 (calcium/calmodulin-dependent protein kinase IV): S333; S341; S332; S337
- Cpeb1 (cytoplasmic polyadenylation element binding protein 1): T171
- Creb1 (cAMP responsive element binding protein 1): S133; S142
- Dlg1 (discs large MAGUK scaffold protein 1): S39; S232
- Dlg4 (discs large MAGUK scaffold protein 4): S73
- Dlgap1 (DLG associated protein 1): S389; S691; S947
- Dlgap2 (DLG associated protein 2): S1012
- Gria1 (glutamate ionotropic receptor AMPA type subunit 1): S849
- Grik5 (glutamate ionotropic receptor kainate type subunit 5): S859; T976; S892
- Grin2b (glutamate ionotropic receptor NMDA type subunit 2B): S1303
- Grm1 (glutamate metabotropic receptor 1): T871
- Kalrn (kalirin, RhoGEF kinase): T77
- Kcnd3 (potassium voltage-gated channel subfamily D member 3): S569
- Lrrc7 (leucine rich repeat containing 7): T827; S826
- Neurod1 (neuronal differentiation 1): S336
- Nos1 (nitric oxide synthase 1): S847
- Numbl (NUMB-like, endocytic adaptor protein): S305
- Oprm1 (opioid receptor, mu 1): S261; S266
- P97838: S930
- Pex5l (peroxisomal biogenesis factor 5-like): S237
- Ppp1r9b (protein phosphatase 1, regulatory subunit 9B): S100; S99
- Psmc5 (proteasome 26S subunit, ATPase 5): S120
- Q9QUH6: S1118; S1138; S1121; S766; S780; S1073; S765; S1114
- Ryr2 (ryanodine receptor 2): S2804; S2798
- Shank1 (SH3 and multiple ankyrin repeat domains 1): S783
- Shank3 (SH3 and multiple ankyrin repeat domains 3): S1511; S781; S685; S694
- Stmn1 (stathmin 1): S16
- Syn1 (synapsin I): S603; S566
- Syt1 (synaptotagmin 1): T112
- Th (tyrosine hydroxylase): S19; S40
- Ywhab (tyrosine 3-monooxygenase/tryptophan 5-monooxygenase activation protein, beta): S65; S60

Kinase: CAMK2A/Camk2a
